miRNA-mediated gene silencing by mRNA destabilization
Bos taurus, Gene Ontology annotations

An RNA interference pathway in which microRNAs (miRNAs) direct the cleavage of target mRNAs. Once incorporated into a RNA-induced silencing complex (RISC), a miRNA base pairing with near-perfect complementarity to the target mRNA will typically direct targeted endonucleolytic cleavage of the mRNA. Many plant miRNAs downregulate gene expression through this mechanism.

Identifier: GO:0035279
Synonyms: gene silencing by miRNA, mRNA cleavage; miRNA-mediated gene silencing, mRNA cleavage; mRNA cleavage involved in gene silencing by microRNA; mRNA cleavage involved in gene silencing by miRNA; mRNA destabilization-mediated gene silencing by miRNA
Parent terms: is a miRNA-mediated post-transcriptional gene silencing; is a mRNA destabilization
Aspect: biological process
Evidence codes: IEA electronic annotation; ISS sequence or structural similarity

Genes annotated directly (4):
- CNOT7 (CCR4-NOT transcription complex subunit 7): involved in, ISS; IEA
- AGO2 (argonaute RISC catalytic component 2): involved in, IEA; ISS
- AGO3 (argonaute RISC catalytic component 3): involved in, IEA
- MOV10 (Mov10 RNA helicase): involved in, ISS
